RMDN3
Homo sapiens, miEAA, miRTarBase mature

microRNAs (4):
- hsa-miR-193b-3p
- hsa-miR-375-3p
- hsa-miR-505-5p
- hsa-miR-93-5p
